# p2 portion of the substantia nigra pars compacta

Organism: Mus musculus
Source: Enrichr library Allen Brain Atlas
Set type: genes expressed above or below the brain average in a brain structure
Resource: http://www.brain-map.org/

Up-regulated or higher (301):
Abca1, Abcc12, Adamts1, Adgrv1, Akr1b1, Akr1b10, Aldh1a1, Aldh1l1, Alppl2, Angptl3, Angptl7, Ankrd34b, Anxa1, Ap2m1, Apba1, Aqp9, Arhgap24, Arrdc1, Art4, Asb9, Asf1a, Atg7, Atic, Atp2a3, Atp6v1g1,
Awat2, Baiap2l1, Bcs1l, Bend5, Bet1, Bnc2, Bnip2, Bpifb6, C11ORF74, C12ORF5, Cabyr, Cadm2, Cadps2, Camsap1, Capza1, Carmil3, Casq1, Cast, Ccn1, Cd200r1, Cd247, Cdc42ep5, Cdc6, Cdca7, Cdh8,
Cftr, Cgn, Chrm5, Chrna4, Chrna5, Chrnb3, Clec4d, Clgn, Clic6, Cmbl, Cntnap4, Cpxm2, CSHL1, Cst8, Ctnna1, Cyp11a1, CYP2F1, Ddc, Decr1, Dennd1b, Dhrs7c, Dlk1, Dnpep, Dppa4, Dppa5a,
Drd2, DYNLT1, Ech1, Eddm3b, Edn3, Efcab5, Efhc2, EIF2S3, Elf2, En1, Erlin2, Etaa1, Etfdh, F13b, F2r, Fabp3, Fabp5, Fam184a, Fam98c, Fank1, Fbln1, Fbxl4, Fcgrt, Fchsd1, Fcrl5,
Fgf21, Fgf3, Fgl2, Foxa1, Foxa2, Frmd4b, Fscn3, Gabrp, Galk1, Gbf1, Gch1, Gfra1, Ghsr, Gjd3, Glce, Golt1b, Gpr158, Gpr161, Gpr65, Gpr82, Gsdme, Gsta3, Gsto1, Gtf2a1l, Gtf2b,
Gucy2c, Gxylt1, Hacl1, Haus6, Hgd, Hmgcs2, Hoxc11, Hsf2bp, Icam4, Igf2, Igsf10, Il13ra1, Il31ra, Inhbc, Ino80c, Iqcj, Isg20, Isl2, Isoc1, Itln1, Kcnd3, Kcnh6, Kcns3, KIAA0020, Klhl1,
Krcc1, Lair1, Lap3, Lbh, Ldoc1, Letm2, Letmd1, Lgals3, Lix1, Lrrc3b, Lrrc55, Lyzl4, Mageb16, Mageh1, Magi3, Maoa, Mboat1, Mfsd6l, Mgp, Mif, Mogs, Mpo, Mpv17l2, Mrgprf, Pip,
Muc20, Nat8b-ps, Nipsnap3a, Ntf3, Ntn1, Ntsr1, Nudt1, Nupr1, Or4k1, Or51b6, Or52d1, Or5a1, Osbpl11, Ovca2, P2rx3, P2ry10, Pabpc4l, Palmd, Pappa, Pard6g, Pax5, Pbx3, Pbxip1, Pcdha2, Pglyrp1,
Phospho2, Pign, Pitx2, Pitx3, Pla1a, Plcxd2, Pms1, Pnpla2, Pnpo, Poldip3, Ppp3r2, Prdm9, Ptar1, Ptpru, Pxmp4, Rab8a, Rbbp6, Rbm17, Rbms3, Rcan3, Rccd1, Ret, Retreg1, Rfk, Rhod,
Rnase4, Rreb1, Sbno2, Scgb3a1, Sdc2, Sema4d, Sema6d, Sfxn1, Slain2, Slc10a1, Slc10a4, Slc17a2, Slc18a2, Slc38a1, Slc4a9, Slc6a16, Slc6a3, SLCO1B3, Sncaip, Sncg, Sox21, Spaca1, Spag1, Spats1, Spats2l,
Spem1, Spsb2, Styxl1, Surf2, Sv2c, Syt17, Taar5, Tacc3, Tacr3, Tesmin, Tgfbr1, Timcc, Tlr3, Tmem132c, Tmem38b, Tmigd1, Tmprss11d, Tmprss3, Tnfrsf17, Tor1aip2, Trim39, Trp53i13, Trpc6, Tspan6, Tspo2,
Ttc12, Ttc23l, Ube3d, UGT1A4, Ugt2a3, Ung, Upk3a, Vamp2, Vars1, Vash2, Vat1, Vill, Vsx1, Vwce, Wasf3, Wdpcp, Wdr25, Wnt1, Xirp2, Ydjc, Ywhaq, Zbtb41, Zdhhc2, Zfp618, ZNF420,
Zswim5

Down-regulated or lower (300):
Abtb1, Acap2, Acap3, Acvr2a, Adam11, Adra1a, Adrm1, Akap13, Ambp, Amt, Ankrd35, Ar, Arid5a, Atf5, Atl2, B3gnt2, B3gnt5, Bcorl1, Bhlhe40, C10ORF107, C10ORF128, C11ORF68, C11ORF91, C19ORF67, C1ORF64,
C20ORF194, C4ORF17, C4ORF50, C8ORF46, Ca11, Camkk2, Cbfb, Cbl, Ccdc57, Ccdc80, Cd72, Cdc26, Cdk6, Cenph, Cenpp, Cep55, Cep57, Cfap52, Chst8, Cib1, Cklf, Clcnka, Cnot8, Cntn3, Cobll1,
Coch, Col27a1, Col5a3, Coro2b, Crim1, Cspp1, Ctnna2, Cyb5r4, Dhx32, Disp3, Dlg5, Dmxl1, Dpp8, Dtwd1, Dusp18, Dusp4, Dusp9, Dync2i1, E2f5, Ebf1, Ecel1, Eef2kmt, Egln1, Egr4, Ehmt1,
Eml1, Endou, Hlf, Ephx1, Erbin, Exoc5, Exoc8, Eya4, Fam107a, Farp1, FCGR1A, Fem1c, Fgfrl1, Fibcd1, Fktn, Foxa3, Foxi3, Foxn4, Fras1, Fstl4, Gabpa, Gabrd, Gabrg3, Galnt4, Gdpd5,
Ggn, Gmeb2, Gml, Golga7b, Gpr35, Gpsm3, Grb14, Greb1l, Grm6, Gstm1, Gstm2, H1f3, Hebp2, Hecw1, Hivep3, Hoxa7, Hrh1, Hsd11b1, Il1rapl1, Ints5, Islr2, Itpr3, Kcnab1, Kctd17, KIAA0101,
KIAA1377, Kif21b, Krt82, Lag3, Laptm4b, Lcn6, Limk1, Lipt2, Lmnb1, LOC102288414, LOC730159, Loxl2, Lrrn4, Lrfn2, Lrp2, Ly96, Lypd6, Map3k5, Mapk15, Marchf7, Mars2, Mcm4, Mdga2, Meis2, Meox1,
Mphosph10, Ms4a13, Msh5, Msh6, Msl2, Mybpc1, Mybph, Myh9, Myo1f, Myo9b, Myod1, Nek7, Neto1, Nol10, Npr1, Npvf, Npy, Npy2r, Nrcam, Nt5c, Nup107, Nup62, Ogfrl1, Orc2, Osbpl1a,
Otof, Otog, Pacsin3, Pag1, Pcdh7, Pcdha12, Pcdhgb7, Pdp1, Pdx1, Penk, Pex26, Pigm, Pik3cb, Plac8l1, Plbd2, Plk5, Plpbp, Pnma3, Polh, Ppargc1b, Ppil1, Ppp1r15b, Ppp3ca, Prdm10, Prkcd,
Psmd8, Ptpn3, Qtrt2, Rab3ip, Ralgapb, Rbfox1, Rbl2, Rbm15, Rbm7, Rbmx, Reln, Rev3l, Rfx3, Rgs4, Rhot1, Rnf19b, Rnf41, Rufy4, Safb, Sec24d, Setdb1, Sf3b1, Sh3gl1, Shc4, Slc12a3,
Slc35f3, Slco1c1, SLCO6A1, Slf1, Slurp1, Smarca4, Snrnp200, Socs3, Xdh, Spata22, Spock1, Srsf11, Srsf7, Ss18, Sst, St8sia4, Stim2, Strc, Stxbp5l, Sumo3, Susd2, Sycp3, Syt10, Tapt1, Tbc1d30,
Tbk1, Tbl1x, Tctn2, Tesk1, Tex28, Tfap2b, Thrb, Tiparp, Tm2d2, Tmed6, Tmem178, Tmem215, Tmem41a, Tnfaip8, Tnfsf8, Tomm34, Tor2a, Tox, Trat1, Trhde, Trim11, Trio, Trpv2, Tsen34, Tspyl5,
Ttll8, Ubxn6, Uhrf2, Umodl1, Usp36, Utrn, Vps45, Vsig10l, Xkr8, Yipf3, Ythdc1, Zbtb16, Zbtb7c, Zc3h11a, Zcchc3, Zfp112, Zfp428, Zfp609, Zfp652, Zfp771, Zfp800, Zfp804a, Zic3, ZNF408, ZNF729
